AMPA glutamate receptor activity
Mus musculus, Gene Ontology annotations

An ionotropic glutamate receptor activity that exhibits fast gating by glutamate and acts by opening a cation channel permeable to sodium, potassium, and, in the absence of a GluR2 subunit, calcium.

Identifier: GO:0004971
Synonyms: alpha-amino-3-hydroxy-5-methyl-4-isoxazole propionate selective glutamate receptor activity; AMPA receptor activity
Parent terms: is a glutamate-gated receptor activity
Aspect: molecular function
Evidence codes: IBA biological aspect of ancestor; IDA direct assay; ISO sequence orthology; ISS sequence or structural similarity

Genes annotated directly (6):
- Gria4 (glutamate receptor, ionotropic, AMPA4 (alpha 4)): enables, ISS; IBA; ISO
- Gria2 (glutamate receptor, ionotropic, AMPA2 (alpha 2)): enables, ISS; IBA; ISO
- Grid2 (glutamate receptor, ionotropic, delta 2): enables, IBA
- Grid1 (glutamate receptor, ionotropic, delta 1): enables, IBA
- Gria3 (glutamate receptor, ionotropic, AMPA3 (alpha 3)): enables, ISS; IBA; ISO
- Gria1 (glutamate receptor, ionotropic, AMPA1 (alpha 1)): enables, IDA PMID:29490264; ISS; IBA; ISO
